MP_ABNORMAL_PERIDERM_MORPHOLOGY
Mus musculus, MSigDB 2026.2.Mm, Mammalian Phenotype Ontology

any structural anomaly of the outermost layer of the bilaminar embryonic/fetal epidermis, the first non-basal layer formed at approximately E9.5; it is a temporary structure composed of simple squamous epithelium that serves as the first barrier to the embryo's physical environment, exists throughout the entire keratinocyte stratification process, and sheds off at approximately E17, when it is replaced by corneocytes; desquamated peridermal cells are a considerable component of the vernix caseosa, a white, cheesy, protective substance that covers the fetal skin

Exact source: MP:0013530

Members (8):
Arhgap29 Cyp4f39 Fgf10 Grhl3 Irf6 Ripk4 Tgfb3 Trp63
